Disease: Spinal Meningioma
Species: Homo sapiens
Database: DisGeNET, curated associations
UMLS: C0347515
Class: Neoplastic Process

Associated genes (12):
- NF2 (NF2, moesin-ezrin-radixin like (MERLIN) tumor suppressor): score 0.40; CTD; 1 papers
- PGR (progesterone receptor): score 0.31; CTD; 3 papers
- AKT1 (AKT serine/threonine kinase 1): score 0.30; CTD; 1 papers
- ALAD (aminolevulinate dehydratase): score 0.30; CTD; 1 papers
- CST3 (cystatin C): score 0.30; CTD; 1 papers
- CSTB (cystatin B): score 0.30; CTD; 1 papers
- CTSL (cathepsin L): score 0.30; CTD; 1 papers
- HES1 (hes family bHLH transcription factor 1): score 0.30; CTD; 1 papers
- PTEN (phosphatase and tensin homolog): score 0.30; CTD; 1 papers
- SMO (smoothened, frizzled class receptor): score 0.30; CTD; 1 papers
- MLLT10 (MLLT10 histone lysine methyltransferase DOT1L cofactor): score 0.30; CTD; 1 papers
- BAP1 (BRCA1 associated deubiquitinase 1): score 0.30; CTD; 1 papers
